GO term: metanephric part of ureteric bud development
Species: Rattus norvegicus
Database: Gene Ontology annotations
Description: The development of the portion of the ureteric bud tube that contributes to the morphogenesis of the metanephros.
Identifier: GO:0035502
Parent terms: is a tube development; is a animal gross anatomical part developmental process; part of ureteric bud development; part of metanephros morphogenesis
Aspect: biological process
Evidence codes: IEA electronic annotation; IEP expression pattern; ISO sequence orthology

Genes annotated directly (3):
- Calb1 (calbindin 1): involved in, IEA; ISO
- Foxj1 (forkhead box J1): involved in, ISO
- Lhx1 (LIM homeobox 1): involved in, IEP PMID:9496787
